NCIH1703
Homo sapiens, Harmonizome dataset CCLE Cell Line Gene Expression Profiles

Set type: cell line
Association: gene-cell line associations by differential expression of gene across cell lines
Measurement: gene expression by microarray

High expression (279):
MAPK11, SUN3, DCUN1D4, MAGEA1, ZFR, SNX12, BAG4, EID3, NUP155, TM2D2, MYPN, PDGFRA, CAPS2, GUSBP5, NSUN2, ZNF354C, MYL12B, OCRL, TMEM14B, SLC25A43, INA, EMG1, FASTKD3, KCNA6, C1QB,
ARMCX5-GPRASP2, SPIRE1, RECQL, HAUS7, PDGFC, LOC100132735, LINC02145, FAM199X, LSM1, TAF1B, CPLANE1, KIF1C, TARS1, HMOX1, ETF1, TMEM14C, ERC1, LOC441666, RASL10A, DNAJB7, BRIX1, LOC100507477, HERC4, VTA1, MAPK12,
HMGN4, ZMYND11, CCNYL1, TMEM267, SLC35F6, ZNF281, MALT1, FLJ41757, ADAM9, KIFAP3, TIMM8A, FERRY3, MAP3K20, NALF2, SGTB, SMIM15, SEC22C, PDGFB, HEATR1, ZNF271P, DNAJC21, ETS1, ICE1, CHIC1, FOXJ2,
CENPA, NSD3, HSPA4, TAS2R8, FIP1L1, MRPL51, CWC27, RAC1, SMCP, LTV1, TBXA2R, TIMM21, CENPI, PADI2, ZNF471, BAIAP2L1, TEAD4, SLITRK5, DIMT1, CFAP70, NEK2, IFT27, SIX3, DLGAP1, NDUFS6,
MRPL36, RBM24, MTMR12, SFTA1P, SPAST, RHNO1, NEDD4, FBXO27, KCTD7, TULP3, TRIM7, OGFRL1, MTHFD1L, SEC14L4, RABEPK, BTNL9, NRG2, TAF9, SHC1, RAD1, SLC45A1, DDHD2, KPNA5, TRIP13, SPAG17,
LINC00471, KCNG3, INTS13, ZNF594, NKAP, ZBTB35, PPP2R2C, NADK2, PCDHAC2, KIF4A, PFN4, LOC100506314, STRAP, STEEP1, MORN4, CITED2, IL13RA1, RASAL2, PCDH10, NOL7, ARK2N, INTS8, ATP6V1E2, CCNB3, S1PR1,
BMPR1A, MEIOB, ZNF677, C5orf34, ZNF876P, KLRA1P, TMEM121, MTCP1, MYOM1, SLC12A7, CSGALNACT2, ATP1A1-AS1, TAF9B, NOC3L, COQ2, TAS2R50, BLTP3A, PRELID1, AKAP3, MYH2, DROSHA, RPF2, PLAC8L1, TRIO, NARS1,
PFN1, ZNF883, RRP12, NUP43, PDZD11, KCNMA1, ECD, TACC1, UTP14A, GAS2L1, PCDHB6, ORC3, TAS2R10, MAGEA4, AFF4, PALM3, LOC100129361, NPM3, C7orf25, CAND2, ERBIN, PRIMPOL, SEC14L1, LIFR, DRC11,
CNTNAP1, LOC148709, HTATSF1, PRKAA1, DDX43, ZNF442, MTRR, BTRC, EIF4EBP1, GTPBP4, NEFH, FBXW11, ABHD8, NR2F1, SMAD2, ATG5, MIR4500HG, LATS1, IPO8, RBMX2, HDX, B3GALNT2, CEP70, CEP55, C2orf76,
NOP2, RPL13P5, ROCK1, PRKAR2A, SGK1, ANKRD33B, C5orf22, NCAPD2, FAM220A, PURB, PSMG4, MAP3K20-AS1, COA6, AP3B1, MRPL9, VMA21, ZNF391, LOC728613, ELFN1, GNAL, DONSON, M6PR, DEFB129, LHFPL6, WDR43,
MAMSTR, FANCB, CDCA3, NR2F6, YY2, IPO11, OGG1, TIGAR, ZFP2, TAS2R9, PRDM13, LDHB, BRF2, CDC42SE1, TIMM23, MARCHF5, RUFY2, ANGPTL4, MAK, DLC1, ZNF449, GTF2A1, SLC26A7, TRMT1L, TAOK1,
IRF2BPL, TASOR2, CFAP418, ZNF467

Low expression (173):
TIMM13, IPO4, RPE65, ALDH6A1, RANGRF, PDE6C, S100A13, SLC2A1, GLRX, TRDN, RDH13, TMEM255B, TAF10, ABRA, TJP2, TSG101, MAGEB6, SAT2, TOLLIP, SHPK, GCG, INSL5, TLR4, LOC100507560, TMEM80,
CYTIP, TESK2, MUC7, TALDO1, ARFIP2, PRDX2, MUC16, SLC26A9, STX19, QDPR, LOC100506558, PLIN1, BTG1, MAN1C1, LRFN5, FHIP1B, IGSF8, NRSN1, MOB2, LRRC56, RRP8, SLC19A4P, KIF13B, XG, REM1,
SMARCA2, TREH, FAM167B, TNFRSF11B, IL21R, CHST14, TRAF6, FKBP7, SARAF, MGARP, LPA, ZNF385B, SCGB2A1, MIB2, TSPAN31, TIMM10B, SPTY2D1, C1orf105, ST3GAL5, TRDC, PCDHA3, PUM3, NR1H4, FRK, FAM228A,
CHRNA4, MAF, NPAS4, PTPRB, GDF5, ACADS, GCHFR, ISLR, BTBD2, DPP7, TFAP2D, CARF, FNDC8, TMEM62, ERLEC1, WDFY1, LOC100506813, P2RX3, LEPROTL1, KRTAP1-3, HOXB8, ZNF586, AIFM2, ACTR1B, GHDC,
PIDD1, ADAM12, WNT16, SEPTIN1, NAP1L4, BMP8A, CABP5, LOC100507516, ST8SIA4, MSMB, TEX35, THEM4, NKX2-3, MAGEE2, TOR2A, CTR9, SETD6, SMPD1, TENT5A, YPEL3, COL6A5, LTC4S, PHRF1, NHLH2, SELENOK,
FZD4, PLD6, LOC100506999, KRT19P2, SYVN1, SCARNA2, ESRG, KCNA2, STAT2, ANGPTL1, C11orf58, LRRN1, GABRA2, CDK18, IL4, OTOGL, OTOS, CHCHD10, CLCA3P, MXD1, BET1L, MST1L, COL11A1, TMEM216, ACTR3C,
EDDM3B, RGS13, GLMP, ZNF212, NKAIN2, CSH2, USP47, IFI27L2, ADAM7, UBALD1, B3GAT1-DT, EIF2AK3, STOML1, JMJD8, TMEM71, SYNGR4, SH2D1B, TXNIP, FGF10, RRAD, ZHX2, PROK2, PPP2R2A
